# mRNA capping

Organism: Homo sapiens
Source: HumanCyc, ConsensusPathDB

Genes (4):
- CMTR1 (cap methyltransferase 1)
- CMTR2 (cap methyltransferase 2)
- RNGTT (RNA guanylyltransferase and 5'-phosphatase)
- RNMT (RNA guanine-7 methyltransferase)
